Organism: Caenorhabditis elegans
Source: Gene Ontology annotations
Aspect: biological process
Evidence codes: IBA biological aspect of ancestor; IMP mutant phenotype

Genes annotated directly (3):
- lmp-1 (LAMP family protein lmp-1): involved in, IBA
- lmp-2 (Lysosome-associated membrane glycoprotein 5): involved in, IBA
- unc-112 (Protein unc-112): involved in, IMP (has input unc-112; occurs in body wall musculature; occurs in M band; occurs in striated muscle dense body) PMID:22761445

Further genes annotated to more specific terms (117):
- vps-8 (Vacuolar protein sorting-associated protein 8 central domain-containing protein;Vps8 domain-containing protein)
- F45G2.8 (Mitochondrial import inner membrane translocase subunit tim-16)
- vps-28 (Vacuolar protein sorting-associated protein 28 homolog)
- ran-4 (putative nuclear transport factor 2)
- oxa-1 (Membrane insertase YidC/Oxa/ALB C-terminal domain-containing protein)
- haf-1 (HAlF transporter (PGP related))
- npp-11 (Nsp1_C domain-containing protein)
- sec-61.B (Protein transport protein Sec61 subunit beta)
- srpa-72 (Signal recognition particle subunit SRP72)
- imb-1 (Importin N-terminal domain-containing protein)
- stam-1 (Signal transducing adapter molecule 1)
- npp-16 (Nuclear pore complex protein npp-16)
- F42A6.6 (Hikeshi-like N-terminal domain-containing protein;Hikeshi-like domain-containing protein)
- sec-61.G (Protein transport protein Sec61 subunit gamma)
- hcp-3 (Histone H3-like centromeric protein hcp-3)
- prx-2 (RING-type E3 ubiquitin transferase (cysteine targeting))
- F56B3.11 (Mitochondrial import inner membrane translocase subunit Tim21;TIM21-like protein, mitochondrial)
- rbg-2 (Rab3 GTPase-activating protein regulatory subunit)
- lonp-2 (Lon protease homolog 2, peroxisomal)
- dkf-2 (Serine/threonine-protein kinase dkf-2)
- F25G6.8 (Signal recognition particle 14 kDa protein)
- dnj-21 (Mitochondrial import inner membrane translocase subunit TIM14)
- srpr-1.1 (ncRNA)
- F32B4.2 (Peroxisome biogenesis protein 3-2-like)
- tomm-40 (Mitochondrial import receptor subunit TOM40 homolog)
- F25G6.9 (Signal recognition particle 14 kDa protein)
- aip-1 (AN1-type domain-containing protein)
- tsr-1 (Xpo1 domain-containing protein)
- npp-2 (Nuclear pore complex protein Nup85)
- npp-14 (Nuclear pore complex protein 14)
- imb-2 (Importin N-terminal domain-containing protein)
- spcs-1 (Signal peptidase complex subunit 1)
- npp-20 (Protein SEC13 homolog)
- bcs-1 (Mitochondrial chaperone BCS1)
- srpa-68 (Signal recognition particle subunit SRP68)
- npp-5 (Nuclear pore complex protein 5)
- ima-3 (Importin subunit alpha-3)
- npp-15 (Nuclear pore complex protein 15)
- vps-15 (non-specific serine/threonine protein kinase)
- C37C3.12 (Pituitary tumor-transforming gene 1 protein-interacting protein)
- npp-13 (Nuclear pore protein)
- prx-1 (Peroxisomal ATPase PEX1)
- mon-2 (Monensin-resistant homolog 2)
- ego-2 (BRO1 domain-containing protein)
- tomm-70 (Mitochondrial import receptor subunit tomm-70)
- hcp-4 (HoloCentric chromosome binding Protein)
- prx-10 (Peroxisome biogenesis factor 10;Tryptophan--tRNA ligase, mitochondrial)
- prx-3 (Peroxisomal biogenesis factor 3)
- F21D5.7 (Signal recognition particle 54 kDa protein)
- gop-3 (SAM50-like protein gop-3)
- vps-41 (Vacuolar protein sorting-associated protein 41 homolog)
- tomm-7 (Mitochondrial import receptor subunit TOM7 homolog)
- CD4.11 (MAM domain-containing protein)
- prx-5 (TPR_REGION domain-containing protein)
- F10D7.5 (NHR domain-containing protein;RING-type E3 ubiquitin transferase)
- vps-22 (Vacuolar-sorting protein SNF8)
- daf-28 (uncharacterized protein)
- ima-1 (Importin subunit alpha-1)
- vps-25 (Vacuolar protein-sorting-associated protein 25)
- npp-10 (Nuclear pore complex protein Nup98)
- spcs-2 (Signal peptidase complex subunit 2)
- vps-37 (VPS37 C-terminal domain-containing protein)
- ran-1 (GTP-binding nuclear protein ran-1)
- tomm-22 (Mitochondrial import receptor subunit TOM22 homolog)
- sand-1 (Vacuolar fusion protein MON1 homolog)
- F53A3.7 (DNL-type domain-containing protein)
- srpr-3 (ncRNA)
- spcs-3 (Signal peptidase complex subunit 3)
- lron-7 (LRRCT domain-containing protein)
- trap-3 (Translocon-associated protein subunit gamma)
- akir-1 (Akirin)
- scpl-4 (Mitochondrial import inner membrane translocase subunit TIM50)
- tin-44 (putative mitochondrial import inner membrane translocase subunit tin-44)
- npp-4 (Nucleoporin p58/p45)
- vps-36 (Vacuolar protein-sorting-associated protein 36)
- npp-8 (Nucleoporin Nup133/Nup155-like C-terminal domain-containing protein;Nucleoporin Nup133/Nup155-like N-terminal domain-containing protein;Nucleoporin_N domain-containing protein)
- mtx-2 (Metaxin-2 homolog)
- prx-14 (Peroxisomal membrane protein PEX14)
- F53B2.5 (Importin subunit alpha)
- F38A1.8 (SRP54-type proteins GTP-binding domain-containing protein)
- timm-23 (Mitochondrial import inner membrane translocase subunit TIM23)
- timm-17B.1 (putative mitochondrial import inner membrane translocase subunit tim-17B.1)
- npp-7 (RanBP2-type domain-containing protein)
- ZK512.4 (Signal recognition particle 9 kDa protein)
- daf-2 (Insulin-like receptor subunit beta;Protein kinase domain-containing protein;receptor protein-tyrosine kinase)
- F44A2.13 (ncRNA)
- prx-6 (Peroxisomal ATPase PEX1)
- Y62E10A.20 (Tim44-like domain-containing protein)
- sec-62 (Translocation protein SEC62)
- Y94A7B.11 (Reactive oxygen species modulator 1)
- npp-6 (NUP160 middle TPR domain-containing protein)
- timm-17B.2 (Translocase, Inner Mitochondrial Membrane)
- srpr-1.2 (ncRNA)
- C34C12.8 (GrpE protein homolog, mitochondrial)
- daf-18 (Phosphatidylinositol 3,4,5-trisphosphate 3-phosphatase and dual-specificity protein phosphatase daf-18)
- srpr-2.2 (ncRNA)
- ima-2 (Importin subunit alpha-2)
- npp-3 (Nuclear Pore complex Protein)
- F37F2.2 (putative signal recognition particle 19 kDa protein)
- sec-61.A (Translocon Sec61/SecY plug domain-containing protein)
- prx-12 (Peroxisome assembly protein 12)
- prx-19 (Putative peroxisomal biogenesis factor 19)
- C32D5.11 (RING-type domain-containing protein)
- npp-19 (Nucleoporin NUP35)
- F23F1.5 (Snurportin-1)
- apd-3 (AP-3 complex subunit delta;AP-3 complex subunit delta domain-containing protein)
- tram-1 (Translocating chain-associated membrane protein)
- imb-3 (Importin N-terminal domain-containing protein)
- cox-18 (Cytochrome OXidase assembly protein)
- dnj-29 (J domain-containing protein)
- mtx-1 (Metaxin-1 homolog)
- romo-1 (Reactive oxygen species modulator 1)
- npp-1 (Nucleoporin Nup54 alpha-helical domain-containing protein)
- sgt-1 (SGTA homodimerization domain-containing protein)
- scc-2 (Nipped-B-like protein scc-2)
- tomm-20 (Mitochondrial import receptor subunit TOM20 homolog)
- prx-13 (Peroxisomal membrane protein PEX13)

GO term: establishment of protein localization to organelle
The directed movement of a protein to a specific location on or in an organelle. Encompasses establishment of localization in the membrane or lumen of a membrane-bounded organelle.
Identifier: GO:0072594
Synonyms: establishment of protein localisation to organelle
Parent terms: is a establishment of protein localization
Child terms with annotated genes: protein import into nucleus (34); protein transmembrane import into intracellular organelle (29); protein insertion into mitochondrial membrane (7); ubiquitin-dependent endocytosis (1); establishment of protein localization to chromosome (4); establishment of protein localization to endoplasmic reticulum (26); establishment of protein localization to peroxisome (12); establishment of protein localization to vacuole (14)
